Organism: Homo sapiens
Source: ChEA3 tissue library, innate immunity
Content: genes co-expressed with the factor in samples of this tissue

Co-expressed genes (300):
GRK2 BRPF1 TGFBRAP1 ZXDC INSR CREB3L2 KCNAB2 DOCK2 MBP PI4KA GIT2 NFIC DGKZ INPPL1 TMC8 NCKAP1L CARD8 DNM2 FAM78A PLEKHM1P1 FAM120A TLN1 LIMD1 USP4 RXRA
KMT2D RNF125 PPIP5K1 WASF2 ZYX MYO1F ZBTB7B MAP3K2 SCAF11 CEP295NL MEF2A MPV17L RAP2B SLC23A2 FLI1 ARHGEF1 ARHGAP17 RNF44 PRKCB IL17RA TRERF1 PER2 PDPR DOP1B AKNA
SH2B3 SEC16A GAPVD1 FAM157A POLR2J3 ATP11A RP11-206L10.2 ZZEF1 TRAPPC8 FBXO9 HTT ASXL2 LASP1 EFCAB14 SETD1B ZNF646 NFATC3 ACOT11 WWP2 MAP3K3 ZNF37A ATP9B PLEKHA2 TIRAP DENND4B
LRRFIP1 HNRNPA1P49 USP8 TAOK3 WDR81 TGFBR2 TUBGCP3 SLC12A6 DISC1 CPT1A CCDC125 ZFP36L2 DNAH1 MED12 GGA3 BIRC6 PPP6R1 LDB1 PLCB2 ZNF839 OXA1L TMEM164 DIAPH2 DOCK11 CDK12
PARVG EP300 BMP2K WDTC1 ZNF528 TLE3 EVI2B ENOSF1 ZDHHC7 PRR12 KLF13 AAK1 SH3BP2 PDPK2P SNX5 PPARGC1B ANKRD13D NUFIP2 UTRN RP11-504P24.3 MIS18BP1 ARHGAP26 MAPK14 MRE11 PHF12
ATP2A3 ALPK1 MAP2K7 GTF2IP12 WAS PTPRE SORL1 SZT2 SH3BP1 PLPBP ROCK1 DOCK5 MT-ND1 ZBTB7A GPRIN3 TPP2 LRP5L CEP85 UGGT1 SP1 B4GALNT2 EP400P1 ADCY7 KIAA1328 ZNF808
LTB4R2 CBL MTATP6P1 FAT2 PSD4 RP11-291L22.9 DNHD1 PROSER3 PRAM1 CRACR2A ARRB1 GTF2IP13 C15orf62 ZNF609 PMS2P3 SLC22A15 EIF2AK4 DNMT1 OGG1 SGK1 TSSK4 CNOT1 TATDN2P2 SAMHD1 GIGYF1
MT-ND2 ZSWIM1 RRN3P1 RNPC3 KIAA0930 NUP214 TGFB1 RPL32P3 PDXDC1 MACROH2A1 TUT7 ZDHHC3 P2RX1 RP11-274B21.2 GRAMD4 SERTAD4BP WASH5P PPARA CSK CTBP1 TGOLN2 STAG3L3 CCDC18 MAVS DDI2
GAB3 ATP6V0A1 MYO9B CCDC88C FCHSD1 SRCAP PPIP5K2 GTF2IP20 DOCK8 ACIN1 RP11-124L9.2 FP325331.1 DAZAP2 AL136097.1 FRMD4B ACAP2 ADGB RP11-252A24.2 NOP9 GRK6 TMEM127 IKBKB CAB39 IMPA2 HHEX
EXOC3 TRAPPC12 RP11-177C12.1 SLC37A2 MKNK1 INTS6 SKAP2 SSH1 CLN3 AVPR2 RNF166 NBEAL2 RANBP2 TMEM192 CICP16 MT-CYB PIK3CD NRROS TTC7A TRIM41 DIAPH1 LGALS8 MTDH PIAS1 SLC36A1
ZNF384 MUC5B TRAPPC10 TLR6 RFX1 ERF SND1 CSNK1G2 MAZ LA16C-431H6.6 DOK3 WDR7 MEF2D OR7E94P HAVCR2 DTWD1 QRICH1 CYFIP1 OPA3 RCC2 CNOT6L SH3TC1 SETDB2 INO80E ATM
ZBTB40 SPEN TTLL3 ZMYND8 PPAN-P2RY11 SYK MIA2 ZNF652 AC141586.5 HCFC1 MAN2A2 PUS7L SETD1A CDK13 ZNF736 RALGAPA2 SPDYE5 STAT6 SETX RELCH CEP192 LRCH4 WIPF1 RCBTB2 SLC10A7

Transcription factor: RREB1 (ras responsive element binding protein 1)
